# liver disease

Organism: Mus musculus
Source: miEAA, MNDR mature

microRNAs (3):
mmu-miR-122-5p, mmu-miR-155-5p, mmu-miR-34a-5p
